AMG319
Homo sapiens, DGIdb

Targets (4):
- PIK3CA (phosphatidylinositol-4,5-bisphosphate 3-kinase catalytic subunit alpha): inhibitor; GuideToPharmacology
- PIK3CB (phosphatidylinositol-4,5-bisphosphate 3-kinase catalytic subunit beta): inhibitor; GuideToPharmacology
- PIK3CD (phosphatidylinositol-4,5-bisphosphate 3-kinase catalytic subunit delta): inhibitor; GuideToPharmacology
- PIK3CG (phosphatidylinositol-4,5-bisphosphate 3-kinase catalytic subunit gamma): inhibitor; GuideToPharmacology
